# positive regulation of free ubiquitin chain polymerization

Organism: Macaca mulatta
Source: Gene Ontology annotations
Aspect: biological process
Evidence codes: IEA electronic annotation

Any process that activates or increases the frequency, rate or extent of free ubiquitin chain polymerization.

Genes annotated directly (1):
- AMBRA1 (autophagy and beclin 1 regulator 1): involved in, IEA

Identifier: GO:1904544
Synonyms: up regulation of free ubiquitin chain polymerization; up-regulation of free ubiquitin chain polymerization; upregulation of free ubiquitin chain polymerization
Parent terms: is a positive regulation of protein polymerization; is a regulation of free ubiquitin chain polymerization
Regulates: positively regulates free ubiquitin chain polymerization
